Ganglioside GD1b (d18:0/12:0)
Homo sapiens, Harmonizome dataset HMDB Metabolites of Enzymes

Link: http://www.hmdb.ca/metabolites/HMDB11807
Set type: metabolite
Association: protein-metabolite associations by manual literature curation
Measurement: association by literature curation

Genes (39):
B3GALT5, B3GNT5, CD1A, CD1B, CD1C, CD1D, CD1E, CPTP, GBA2, GBGT1, GLTP, GLTPD2, GM2A, GPAA1, LBP, NPC2, PIGA, PIGB, PIGC, PIGF, PIGG, PIGH, PIGK, PIGL, PIGM,
PIGN, PIGO, PIGP, PIGQ, PIGS, PIGT, PIGU, PIGV, PIGW, PIGX, PIGY, PIGZ, PLEKHA8, PLEKHA8P1
